Organism: Homo sapiens
Source: Human Protein Atlas

Genes (7):
- PGGT1B (protein geranylgeranyltransferase type I subunit beta)
- FNTA (farnesyltransferase, CAAX box, subunit alpha)
- RABGGTB (Rab geranylgeranyltransferase subunit beta)
- PTAR1
- FNTB (farnesyltransferase, CAAX box, subunit beta)
- UBIAD1
- RABGGTA (Rab geranylgeranyltransferase subunit alpha)

Gene class: Prenyltransferase
